L-745870 TTD 00008863
Homo sapiens, Enrichr library DSigDB

Set type: genes related to a drug: targets, kinase assay hits, perturbation signatures and literature links
Resource: http://tanlab.ucdenver.edu/DSigDB/DSigDBv1.0/

Genes (11):
- DRD3 (dopamine receptor D3)
- HTR2A (5-hydroxytryptamine receptor 2A)
- DRD4 (dopamine receptor D4)
- HTR1A (5-hydroxytryptamine receptor 1A)
- USP1 (ubiquitin specific peptidase 1)
- HTR7 (5-hydroxytryptamine receptor 7)
- HTR6 (5-hydroxytryptamine receptor 6)
- CYP1A2 (cytochrome P450 family 1 subfamily A member 2)
- DRD1 (dopamine receptor D1)
- TDP1 (tyrosyl-DNA phosphodiesterase 1)
- MAPT (microtubule associated protein tau)
